Transcription factor: MNX1 (motor neuron and pancreas homeobox 1)
Species: Homo sapiens
Database: ChEA3 tissue library, ovary
Content: genes co-expressed with the factor in samples of this tissue

Co-expressed genes (300):
PGP LOC440461 HCN2 CITED4 AC254788.1 SLC25A28 DNLZ PCSK1N SURF2 PRTN3 HES4 RAP2CP1 MZT2B VKORC1 FAM229A TLE6 AC007325.4 ICAM5 FDX2 PPP1R35 INAFM1 SLCO4A1 CYBA NT5C ANTKMT
PRSS57 SMOX KIFC3 PDF BCKDK AC005559.3 RP11-5A19.5 GP1BB ZNF579 VSIG10L ASPHD1 SAC3D1 RPL6P25 MYDGF NICOL1 AVPI1 ZGLP1 RP11-80H5.5 HAPLN2 CCND3 TLX3 AC007325.2 SF3A2 SP7 PRDM12
RPS2P32 PITX3 RP11-805F19.4 MRPS25 FLYWCH2 HPDL FSTL3 RP3-337H4.6 TRNP1 PAXX GAL3ST1 RCCD1 B3GAT3 CAAP1 BAIAP2L2 MTFP1 SMIM45 CCM2L C1orf122 LRRC26 CTD-2139B15.1 MZT2A UFSP1 SLC2A4RG ENDOG
RP11-350O14.18 TKT C11orf86 DHRS13 MSH5-SAPCD1 MACROD1 SGF29 ATF4P1 ATF4P2 GPX4 SHB PDXP RPL23AP1 ZNRF2P1 CISD3 YDJC RPS12P28 THEM5 HPCAL1 RPL18AP16 RPUSD3 TGFBR3L ATP5MC2P4 RPL7P42 SAP30
FOXE1 GDA C16orf90 AC008069.2 AMH PAICSP4 PADI1 SPATA46 GAL RP11-403F21.4 TRIM74 PADI3 CCDC85B CRYM PRODH TSR3 NKX2-5 RPL23AP52 RP11-375N9.2 RP11-419C19.3 TMED10P1 NFKBIL1 RP11-552F3.12 RP11-367E12.4 RPL38P4
RP11-477L16.2 ZNF428 RP11-428O23.1 GLRX2 HMGB4 RP11-178C3.6 PFKP C19orf73 FLYWCH1 KLHDC7A MPG CORO6 METRN SYCE1L PPP2R5B UBE2L5 PHOX2B AC097721.1 RP11-325E14.2 KRT18P61 RP5-916O11.3 RNASE7 PPDPFL TULP1 HSPD1P6
IMP4 SDHCP2 GDF15 SLC22A14 SEMA3B DESI1 RP11-603J24.7 MCRIP2 RHOV ADAT3 BBC3 AC107982.4 TSPO CLDN2 ANP32BP3 BRSK2 OVCA2 SNAI1P1 TMEM238 NPDC1 HSFY1 VDAC1P2 NEURL1 ALOX12B CTU1
BHLHA9 IFT27 PAX1 COMTD1 RPP25 SCAND1 WDR54 HAGHL C8orf58 ICAM3 CTC-260E6.12 GSTA8P ITGA10 SIRT6 ADAM5 MFSD12 RP11-356M20.1 ATP6V0C GAMT TP53I13 ING2 RP11-281O15.2 MTND4P19 BSG RP11-462D18.2
POLR2E HCFC1R1 PKMYT1 RP11-9E13.4 SLC3A2 MICE ANGPTL4 RPS15 RPS3P7 TNFSF9 ANXA2P2 KRT10 LAGE3 CRTAP RP11-264F23.1 KCNJ16 HR CIB1 VIT CTD-2207O23.12 CTD-2270N23.1 ATP5F1D PGAM1 ZFP90 COL7A1
FOXF2 BFSP1 SLC38A9 RP11-747H12.5 RP11-11M20.2 IGFBP6 RP11-69M1.4 TNFRSF12A HMG20B RILP SMPX ZMYND12 TMUB1 CLPP NPM1P47 CAMK2N2 PEX39 RP11-497K15.1 LRFN4 MEX3D NPM3 CTD-2179L22.1 CYP46A4P FIBCD1 UBE2I
RP11-493L12.6 MMP17 RP11-573D15.1 SYNGR3 IGFN1 P2RY14 RP11-1223D19.5 B4GALNT1 RP11-1275J23.3 FXYD2 FXNP2 RP11-114H24.4 CLEC4E RP11-404P21.9 CELA3A NKX2-4 SLC7A5 EMC6 AL022344.2 RP11-846F4.6 OR2D3 C22orf46P AL031664.1 RP11-465B22.3 ZNF692
FAM25A SCT SRXN1 FHOD1 RPSAP49 MRPS24 TMEM160 PHLDA2 FEZF2 RPS2P5 NYAP1 PRR25 IER3 RP5-1166A24.1 FAAHP1 AC009502.1 CPNE9 RPS6KA1 CLMB BHLHE23 RP13-93L13.2 NME2 FOXF1 WNT6 RNF126
